Cell type: Hindgut cell, Endoderm
Species: Homo sapiens
Database: CellMarker 2.0
Papers: Single-cell patterning and axis characterization in the murine and human definitive endoderm. Cell research 2020 (PMID 33106598)
Tissue: Endoderm
Condition: normal

Marker genes (1):
- CDX2 (caudal type homeobox 2): experiment (PMID 33106598)
